Organism: Homo sapiens
Source: Harmonizome dataset Reactome Pathways 2024
Set type: pathway
Association: protein-pathway associations from curated pathways
Measurement: association by literature curation

Genes (9):
ABCB1 ABCG2 ADH1A MAPDA NT5C2 PCK1 SLC22A1 SLC22A2 SLC22A3

Gene list: Abacavir ADME
Link: https://reactome.org/PathwayBrowser/#/R-HSA-2161522
